Disease: spermatogenic failure 71
Species: Rattus norvegicus
Database: Alliance of Genome Resources disease annotations
Description: A spermatogenic failure characterized by nonobstructive azoospermia that has material basis in homozygous mutation in the ZSWIM7 gene on chromosome 17p12.
Identifier: DOID:0070570
Synonyms: SPGF71
Parent terms: is a autosomal recessive disease; is a spermatogenic failure
Evidence codes: IEA electronic annotation

Associated genes (1):
- Zswim7 (zinc finger, SWIM-type containing 7): implicated via orthology, IEA based on ZSWIM7 (Hsa)
